Gene list: psychomotor performance
Species: Homo sapiens
Database: Harmonizome dataset GAD Gene-Disease Associations
Description: The coordination of a sensory or ideational (cognitive) process and a motor activity. (Experimental Factor Ontology, EFO_0004362)
Set type: disease
Association: gene-disease associations curated from genetic association studies
Measurement: genetic association by data aggregation from genome-wide association and other genetic association studies

Genes (27):
APOC1, ATL1, BICDL1, CAPN5, CCDC167, CORO2B, CPVL, EHHADH, FAM131C, FAM177B, FBXO40, FLT1, GABRB3, GORASP2, GRIN2B, GRIP2, HIKESHI, IMMP2L, MOBP, MTHFD1, NRIP1, PLCB1, SEC14L1, SLC6A6, TSHZ3,
UNC13C, VPS41
